Organism: Homo sapiens
Source: Enrichr library DepMap CRISPR GeneDependency CellLines 2023
Set type: genes whose CRISPR knockout reduces the fitness of a cancer cell line
Resource: https://depmap.org/

Genes (286):
AAAS, ABHD17A, ACD, ACSL3, ACTR5, ADAM11, ADAT3, ADRM1, ANAPC13, ANKRD11, ANKRD52, AP3S1, APEX2, AQP7, ARF1, ARMC5, ARPC2, ATAD5, ATRX, ATXN10, ATXN7L3, BAP1, BARD1, BET1, BICDL2,
BMF, BRAT1, BRCA2, BRD2, BRK1, C16orf86, C18ORF21, C19orf25, C1D, C3orf38, C9orf78, CA5A, CCDC137, CCDC93, CCS, CD2BP2, CDC25B, CDC50A, CDH2, CDIN1, CDS2, CEP120, CHTF18, CHTF8, CNN2,
CNOT2, CNOT9, COG2, COG4, COIL, COMMD3, CRK, CTBP2, CTC1, CTDNEP1, CTNNA1, CTNNB1, CTRB2, CUL2, CWC25, CYFIP1, CYS1, DAXX, DCTN1, DDX31, DHX35, DICER1, DLG5, DNAJA1, DNAJC2,
DROSHA, DSTN, EAF1, ELAVL1, ELMO2, ELOF1, ENAH, ERCC4, ERCC6L, ESCO2, EXOC2, FAM50A, FANCD2, FANCI, FANCL, FBLIM1, FERMT2, FOSL1, FOXC2, FRG2B, FRG2C, GCN1, GMNN, GNB1, GNL1,
GOLGA8M, GOLGA8R, H2AC7, H2BC3, HAPSTR1, HMGXB3, HNRNPA1L2, HNRNPA2B1, HUS1, ICE2, IFNA21, ILK, INTS13, INTS14, INTS15, IPO5, ITGAV, ITGB5, IWS1, JUN, KAT7, KCNJ9, KDSR, KLF16, KMT2A,
KNTC1, KRAS, KRT31, KRTAP10-1, KRTAP10-9, KRTAP5-1, KRTAP5-3, LCE1B, LENG1, LIG1, LIN37, LPAR1, LSM12, MAP2K5, MDM2, MDM4, MED10, MED19, MED23, MED24, MED7, MEN1, MIX23, MRE11, MSL1,
MT2A, MXRA7, NACA2, NAF1, NASP, NCKAP1, NFRKB, NME2, NR2C2AP, NSMCE2, NSRP1, NUP35, NUTM2A, OLFML3, OR10C1, OR1E2, OR2L5, OR8A1, ORC2, ORC3, PALB2, PARN, PARP1, PCNX3, PDCD5,
PDCD6, PDCL, PHF12, PI4KB, PIK3R4, PINX1, PKN2, PNISR, PNKP, POLE3, POLE4, POLR1G, POM121, POT1, PPM1D, PPM1G, PRAMEF18, PRCC, PRDM10, PRRC2A, PRSS50, PSMG1, PTK2, PTPN1, PTTG1,
PXN, RAB6A, RAD51B, RAF1, RBSN, RCE1, REV3L, RHOA, RIC8A, RNASEH2A, RNF40, RPP25L, RTRAF, RTTN, SETD5, SFTA2, SHLD2, SHOC2, SINHCAF, SLC25A28, SLX4, SMG8, SNRNP48, SPATA31A7, SPTSSA,
SREK1, SSBP3, STARD7, SYNCRIP, TAF1D, TAX1BP3, TBL1XR1, TCERG1, TEAD1, TEDC1, TEDC2, TEN1, TERT, THAP12, TIAL1, TIPARP, TLN1, TMEM278, TOX4, TPRKB, TRAF7, TRIO, TRIP13, TRMT6, TSEN34,
TSLIG2, TSLIG3B, TSR3, TUBD1, TUBE1, TXNRD1, UBA6, UBB, UBE2T, UBE2V1, UCN, USP17L10, UTP14A, VCL, VEZT, VPS45, VPS52, VPS53, VPS54, VTI1B, WASF2, WBP4, WDR73, WDR89, WWTR1,
XRCC2, YEATS2, ZC3H3, ZFP36L1, ZMYND8, ZNF468, ZNF593, ZNF98, ZW10, ZWILCH, ZZZ3

Gene set: RPE1-ss77
